Organism: Mus musculus
Source: Gene Ontology annotations
Aspect: biological process
Evidence codes: IDA direct assay; IEA electronic annotation; IMP mutant phenotype

Genes annotated directly (7):
- Nfkbiz (nuclear factor of kappa light polypeptide gene enhancer in B cells inhibitor, zeta): involved in, IMP PMID:28740238
- Il27 (interleukin 27): involved in, IEA
- Ap3b1 (adaptor-related protein complex 3, beta 1 subunit): involved in, IMP (occurs in dendritic cell) PMID:22560444
- Muc19 (mucin 19): acts upstream of or within, IMP PMID:25512380
- Enpp1 (ectonucleotide pyrophosphatase/phosphodiesterase 1): involved in, IMP PMID:23169635
- Fosl2 (fos-like antigen 2): acts upstream of or within, IDA PMID:33655757
- Cldn3 (claudin 3): involved in, IEA

GO term: response to Gram-positive bacterium
Any process that results in a change in state or activity of a cell or an organism (in terms of movement, secretion, enzyme production, gene expression, etc.) as a result of a stimulus from a Gram-positive bacterium.
Identifier: GO:0140459
Parent terms: is a response to bacterium
